# decamethonium

Organism: Homo sapiens
Source: DSigDB
Evidence: PubChem bioassay activity

Targets (1):
- ARSA (arylsulfatase A): Potency 2.6855 uM
